Organism: Macaca mulatta
Source: Gene Ontology annotations
Aspect: molecular function
Evidence codes: IEA electronic annotation

Genes annotated directly: enables, IEA (5):
- PXDN (peroxidasin)
- DAG1 (dystroglycan 1)
- SHH (sonic hedgehog signaling molecule)
- SLIT2 (slit guidance ligand 2)
- LACRT (lacritin)

GO term: laminin-1 binding
Binding to laminin-1, a glycoprotein trimer with the subunit composition alpha1, beta1, gamma1.
Identifier: GO:0043237
Synonyms: laminin-111 binding
Parent terms: is a laminin binding
